# AZOOSPERMIA, OBSTRUCTIVE, WITH NEPHROLITHIASIS

Organism: Homo sapiens
Source: Rat Genome Database disease ontology annotations
Evidence codes: IAGP association of genotype and phenotype

A disease characterized by male infertility due to obstruction at the head of the epididymis, as well as hypercalciuria and kidney stones.

Genes annotated directly (1):
- CLDN2 (claudin 2): IAGP from ClinVar; IAGP from OMIM

Identifier: DOID:9004144
Synonyms: OAZON; obstructive azoospermia with nephrolithiasis
Parent terms: is a azoospermia; is a nephrolithiasis
